Set: SIR3
Organism: Saccharomyces cerevisiae
Source: YeastEnrichr library PPI Hubs BioGRID 2018
Set type: interaction partners of the named gene

Genes (58):
RAD7, RTT107, RAP1, TEL1, HTB2, SPT10, ILV5, ZDS2, SIR4, HHF1, CCR4, HIST1H2AJ, ESC1, HMO1, HTA1, VMA1, RVB1, ARP9, DNA2, CHZ1, SIR3, YLR278C, HIST1H2BJ, RNR2, SES1,
CSM1, HIST1H4A, HTB1, NAB2, HHF2, ISW1, SSA2, HIST2H3C, SBP1, SSB1, ADH6, HHT2, RMR1, HHT1, UBP8, TEF4, ZDS1, SAH1, CYS4, CSE4, SAE2, HTA2, COR1, MCM10, ORA1,
SIR1, SIR2, ASF2, HIST1H2AA, SLT2, GAS1, SNF2, DOT1
